Disease: amelogenesis imperfecta hypomaturation type 2A5
Species: Rattus norvegicus
Database: Rat Genome Database disease ontology annotations
Description: An amelogenesis imperfecta that has material basis in homozygous mutation in the SLC24A4 gene on chromosome 14q32.
Identifier: DOID:0110063
Synonyms: AI2A5; amelogenesis imperfecta, hypomaturation type, IIA5; amelogenesis imperfecta type IIA5; SLC24A4-RELATED DISORDER
Parent terms: is a autosomal recessive disease; is a Amelogenesis Imperfecta Hypomaturation Type
Evidence codes: ISO sequence orthology

Genes annotated directly (1):
- Slc24a4 (solute carrier family 24 member 4): ISO from OMIM; ISO from ClinVar PMID:25741868
